Transcription factor: ZNF133 (zinc finger protein 133)
Species: Homo sapiens
Database: ChEA3 tissue library, lymphatic
Content: genes co-expressed with the factor in samples of this tissue

Co-expressed genes (300):
RPS4XP16, FAM86B1, CARD14, ANKRD20A11P, UNC119B, Z97634.3, SEPTIN7P2, BAGE2, SPATA20P1, BEND3, RFLNA, CFAP92, GJA5, RP11-211G3.2, ZNF564, RP11-542C16.2, L3MBTL2, APIP, SYNJ2BP, L3HYPDH, TANGO6, RP11-113D6.10, SKINT1L, ZNF969P, DGCR8,
UBE2L5, RP11-848G14.2, SLC30A5, RP11-434D12.1, RP11-52B19.10, H1-12P, ZNF717, ZNF322, CREB1, RPL23AP82, LRRC74BNL, DUSP19, IFNAR2, FAM86B3P, BRI3BP, ABHD16A, CTD-2116N17.1, CYP4A26P, PDPK1, RBFA, MBL1P, EMC9, SRA1, RP11-307F22.2, MRPS31P4,
ADORA1, OR5AH1P, NUDT3, RTL1, TCL1B, AP005242.1, CCNQ, RPL13, SRP54-AS1, EXO5, HAND2, TAS2R1, OS9, NOL12, MOSMO, CADM3, STRIP1, PCBP2, TRGV3, GS1-124K5.8, ZFP90, GS1-600G8.4, SLC71A3P, SULT1A3, LINC00680,
HCG27, RP11-402G3.3, C16orf82, JRK, RNY4P13, CST13P, RP4-777O23.3, CATSPERZ, RP11-23J9.6, CXorf51B, NKD1, RP11-756A22.7, RPS21P4, SMIM10L2A, GPR79P, C14orf93, CEP164P1, PSPC1P1, PPP1R2B, XX-FW81066F1.2, PDZK1P1, MRPL35P3, DEFB109D, H2BC1, HSFY2,
RNASE11, RP3-511B24.5, TRPC5OS, TUBA3C, KNOP1, TRGV1, RP11-407P15.1, AC010547.9, AC004381.8, POLDIP2, ALX3, CCDC196, TSSK1B, GS1-259H13.13, RP5-937E21.8, AC005779.2, RP11-505K9.4, RP11-402G3.5, AC009120.3, PFN1P3, RP11-382B18.5, FAM91A3P, TRIM7, CSPG4P11, CAPN3,
XXBAC-BPG32J3.20, OR5BK1P, AC007875.2, NCK2, PPP1R2P1, ZNF518A, ZKSCAN2, CTD-2666L21.1, RP11-369J21.13, ATE1OSP, NUPR2, RP13-33H18.1, ZBTB45P1, CCDC180, PDPR, CWC15, SMIM2, GLUD1P2, AC096579.13, RP11-111F5.5, ESRRAP2, RP11-55J15.2, RP11-141C7.2, RP11-249L12.1, CDK3,
AC016582.2, AF011889.5, RP11-690I21.3, CT83, HSPA14, SUGT1P1, MYL6B, TBC1D14, RPL23AP87, ANKRD18CP, E2F4, SMURF2P1, RP11-392E22.5, DEFB109B, CTD-2547E10.6, CTB-161M19.2, RP11-513O17.1, CTD-2313N18.7, INHCAP, ALG1L2, RP11-343C2.7, TRIM26BP, SCAMP1, RP11-1223D19.1, RP11-262H14.11,
GNRHR, VPS11, ZNF101P2, PDXDC1, PFN1P4, RP11-574E24.3, PGBD4P3, GCSHP3, RP11-84A14.6, ARMH4, WASHC2EP, SMIM26, BMS1P7, ENPP7P1, CHFR, ANKRD20A5P, DCAF8L2, PFN1P6, HMGB3P20, RBBP4P2, PPP1R2, ELOA, RP11-795F19.5, BRD3OS, RP1-172N19.1,
RP11-123K3.4, NBPF17P, RP11-27I1.4, CSPG4P5, RP11-23J9.7, CCDC150P1, BMS1P4, ADAM7, RP11-303G3.6, WDR24, HAPSTR1, RP11-108M9.5, RP11-104G3.2, RP11-50E11.2, TPTE, RP11-195F19.5, RPSAP65, CROCCP3, RP11-403I13.9, RP11-763B22.3, TEN1, RP3-465N24.5, FIGNL2, C11orf97, CFAP99,
CDIPTOSP, NR2E3, HCG22, RP11-128B16.5, RP11-69H7.2, PKD1L3, BMS1P3, RP11-481L19.3, SEPTIN14P19, FAM238A, RP11-6B6.3, RP11-343C2.9, RP11-322N21.2, STXBP4, MIPEPP3, LA16C-306E5.2, LRRC7, ZNF705EP, BAHD1, PRM2, OR2C3, RP11-458D21.5, RP11-403I13.4, OR7E47P, CCDC179,
NBPF5P, AC000095.12, TDH, RP11-885B4.2, MRPL46, CD99P1, ADAM20P1, MRPS31P5, AC007272.3, ATP2C2, AC068279.3, DCP1A, RP11-6L6.2, ULK4P2, RP1-302G2.5, RASA4DP, PGA5, FAM236A, CSPG4P10, RP11-453E17.3, RFX4, RP11-215A19.2, PAQR7, MGAT2, TMEM265,
NBPF1, RP11-113C12.4, RP11-236F9.2, ERVMER34-1, CH17-478G19.2, TMEM191A, TUBA3E, PDPK2P, KIZ, WASHC2FP, GFOD3P, RP4-533D7.3, RP11-73B2.6, GPR162, RPL23AP34, AC010980.2, SUGT1, RP11-74M13.5, SPNS1, PDXDC2P, ADRB3, RP1-37E16.12, PARG, CASP8AP2, LINC00674
